Organism: Homo sapiens
Source: Enrichr library MSigDB Computational
Set type: cancer gene neighbourhoods and modules found by mining expression data
Resource: http://www.broadinstitute.org/gsea/msigdb/collections.jsp

Genes (345):
CCT2, MRPL9, GPN1, SRP72, DDX49, VBP1, HNRNPR, HNRNPU, HNRNPD, NSD2, NDUFA7, SERP1, EIF3K, CCT5, GNG5, PPIE, NARS1, PKN1, BAG6, CDC16, FARSA, WDR1, SLC25A3, KHDRBS1, EIF3I,
H2AZ1, MAPRE1, DOCK3, UQCRFS1, JTB, EIF4H, VPS26A, DNMT1, CHD4, FH, FBL, HNRNPC, SLC1A5, PARK7, CAP1, TIAL1, PRKDC, LSM4, EIF1AX, KHSRP, SRSF9, NONO, GNB2, SDHD, IARS1,
VDAC1, CDC123, PIEZO1, CBX3, DEAF1, PPIF, MFAP1, HDDC2, PPIG, ILF2, HAX1, XRCC6, NUP205, HCCS, DHX15, GOT2, DNAJC8, ANAPC5, NDUFS5, HADH, SRSF1, TCEA1, ICE1, PSMB2, ATP5PO,
NUCLEOLIN, TARS1, AFG3L2, AATF, PPM1G, TEX261, NRDC, ACP1, TYMS, ELOC, SLBP, PTPN11, SMARCC1, UQCRH, F8A1, NUDC, KARS1, MAGOH, SF3A1, DUT, MTDH, UBE2L3, ATP5MC3, HDAC1, TM9SF2,
LRPPRC, CALM3, G3BP2, HDAC2, COPE, GARS1, MTREX, SUMO2, TTC1, R3HDM1, PHB2, PABPN1, BZW1, TFDP1, TARDBP, NDUFS4, ERP29, SNRNP200, CTBP1, PRRC2C, HNRNPAB, HNRNPUL1, DYNLL1, TAF11, PSMB7,
DDX39A, EPRS1, BAZ1B, SNRPA, SSBP1, DGKZ, CTDNEP1, FAM168B, HSPA9, PPT1, NUP188, LSM2, YWHAQ, ATP5MC1, UBAC1, NDUFC1, EIF3B, DDX19B, EIF2S2, AP3S1, FIBP, PRPS2, XPOT, TMED9, KIFC1,
MCM6, MAP2K2, ZWINT, MTCP1, PRDX3, CLPP, EI24, ACTR3, ACOT7, VDAC3, RBBP4, RO60, SDHB, DIAPH1, ESPL1, RHEB, DCTD, NAA10, NDUFS2, RNF126, ATP5PF, NSDHL, GLO1, HDGF, ARF3,
SREBF2, YARS1, EIF3E, GNB1, CYC1, HADHB, DDOST, RSL1D1, EDC4, CHERP, SLC3A2, HNRNPA2B1, RBMX, H2AZ2, PPID, SSB, SMNDC1, IRAK1, EIF4A1, HAT1, MGRN1, DDX19A, SF3A2, POLA2, VDAC2,
EIF4EBP2, LARP1, MDH1, CIAO1, GLB1, IFRD1, ANP32B, ATP5F1D, UBA2, PRPF31, RFC4, CSNK2B, POLR2I, ATP6AP1, CSK, CCT7, TRAPPC3, HADHA, IDH3G, SNX3, POLE3, SEC24C, AP3D1, SET, ERCC5,
MRPS12, MDC1, CEBPZ, MRPS18B, PCLAF, IMMT, CANX, AKR7A2, TXNL4A, GTF2A2, ILF3, ATXN10, STARD7, DNAJC11, FUS, RAN, NDUFS3, TUFM, NSMAF, TBL3, AK2, SAFB, BUB3, EIF3H, TNPO3,
DHCR7, ESD, AHSA1, PRPF8, CAPZA1, POLR2A, RUVBL2, UBE2N, U2AF1, UBAP2L, AP2S1, DARS1, PDIA6, NDUFV1, IDH3B, LMNB2, CLTA, SMARCD2, SNRPA1, TRIM28, DGUOK, LAGE3, CYCS, GANAB, PTGES3,
PPP2R1A, HNRNPM, SDHA, LYPLA1, GPAA1, SUMO1, FAM120A, DEK, PREP, DRG1, SCAMP3, CHMP2A, NPM3, PDHB, PPP1CC, RPIA, RNPEP, SOD1, NUDT1, POM121, DHX38, TOMM70, PABPC4, SMC1A, MCM3,
TOMM20, NDUFV2, UQCRC1, CS, TERF1, COPS5, DR1, SRRM1, NDUFS8, RNPS1, XRCC5, TCP1, XPO1, SF3B2, XPO7, DKC1, UPF3A, HNRNPA3, SKP1, TUBA3C, ZBTB35, RPN1, HYOU1, ACLY, KRIT1,
GMPS, DNAJC9, SNRPE, GCN1, RAD23A, NDUFB3, SEM1, TREX2, THOP1, ANP32A, PCMT1, PAPSS1, DDX1, BCAP31, PTDSS1, PUF60, CAD, PMEL, IMPDH1, MCM2

Gene list: MORF RAD23A
